ABC-type xenobiotic transporter activity
Caenorhabditis elegans, Gene Ontology annotations

Catalysis of the reaction: ATP + H2O + xenobiotic(in) = ADP + phosphate + xenobiotic(out).

Identifier: GO:0008559
Synonyms: ATP-dependent xenobiotic transmembrane transporter activity; xenobiotic transmembrane transporting ATPase activity
Parent terms: is a xenobiotic transmembrane transporter activity; is a ABC-type transporter activity
Aspect: molecular function
Evidence codes: IEA electronic annotation

Genes annotated directly (3):
- pgp-1 (Multidrug resistance protein pgp-1): enables, IEA
- pgp-2 (ABC-type xenobiotic transporter): enables, IEA
- pgp-3 (Multidrug resistance protein pgp-3): enables, IEA
